PPIL4
Homo sapiens, Enrichr library BioPlex 2017

Set type: proteins that physically interact with the named protein or belong to its complex
Resource: http://bioplex.hms.harvard.edu/

Genes (10):
- AMMECR1 (AMMECR nuclear protein 1)
- JMJD6 (jumonji domain containing 6, arginine demethylase and lysine hydroxylase)
- LUC7L2 (LUC7 like 2, pre-mRNA splicing factor)
- NAGK (N-acetylglucosamine kinase)
- ORC6 (origin recognition complex subunit 6)
- PES1 (pescadillo ribosomal biogenesis factor 1)
- RAB3IL1 (RAB3A interacting protein like 1)
- SNRNP27 (small nuclear ribonucleoprotein U4/U6.U5 subunit 27)
- TMA16 (translation machinery associated 16 homolog)
- TTC29 (tetratricopeptide repeat domain 29)
